ACVR1B (Homo sapiens): relations recorded in curated interaction databases

ACVR1B interacts with ACVR1 (BioGRID/HPRD) [PMID 8612709, 26186194, 33961781]; ACVR1C (BioGRID) [PMID 33961781]; ACVR2A (DIP/BioGRID/HPRD) [PMID 8612709, 9892009, 11927552, 30891432]; ACVR2B (BioGRID/HPRD) [PMID 8612709, 8622651, 16845371, 33961781]; ADGRG5 (IntAct/BioGRID) [PMID 28514442, 33961781]; ANKRD26P1 (BioGRID) [PMID 33961781]; BAG6 (BioGRID) [PMID 21988832]; BAMBI (BioGRID) [PMID 19758997]; BMPR2 (BioGRID) [PMID 7791754]; BSND (BioGRID) [PMID 33961781]; BTNL9 (BioGRID) [PMID 33961781]; CLDND1 (BioGRID) [PMID 33961781]; CRIPTO (BioGRID/HPRD) [PMID 11909953, 28126904]; CRLF2 (BioGRID) [PMID 33961781]; CSNK1G2 (BioGRID) [PMID 33961781]; DLK1 (BioGRID) [PMID 33961781]; ELAVL1 (BioGRID) [PMID 19322201]; FKBP1A (IntAct/BioGRID) [PMID 15908921, 16720724]; GDF11 (HPRD) [PMID 16845371]; GPBAR1 (BioGRID) [PMID 33961781]; GPR83 (BioGRID) [PMID 33961781]; GPRC5B (BioGRID) [PMID 33961781]; HAVCR1 (BioGRID) [PMID 29742433]; HEPACAM2 (BioGRID) [PMID 26186194]; HLA-DMB (BioGRID) [PMID 33961781].
ACVR1B interacts with HSP90AA1 (BioGRID) [PMID 22939624]; HSP90AB1 (IntAct) [PMID 22939624]; HSPA9 (BioGRID) [PMID 36736316]; ICAM2 (BioGRID) [PMID 33961781]; IGSF1 (BioGRID/HPRD) [PMID 11266516]; IL20RB (BioGRID) [PMID 33961781]; INHBA (DIP/BioGRID/HPRD) [PMID 7890768, 8397373, 9202237, 9605406, 22267736]; INHBB (BioGRID/HPRD) [PMID 9202237, 11266516]; INHBC (HPRD) [PMID 12651901]; INSRR (BioGRID) [PMID 33961781]; KCNE3 (BioGRID) [PMID 33961781]; KCNE4 (BioGRID) [PMID 33961781]; LDLRAD1 (BioGRID) [PMID 33961781]; MANSC1 (BioGRID) [PMID 33961781]; MRAP2 (IntAct/BioGRID) [PMID 28514442, 33961781]; MXD4 (HPRD) [PMID 16845371]; NEDD4L (BioGRID) [PMID 19953087]; NODAL (BioGRID) [PMID 28126904]; NTRK1 (BioGRID) [PMID 25921289]; OPALIN (BioGRID) [PMID 33961781]; OS9 (BioGRID) [PMID 21988832]; OTUB1 (BioGRID) [PMID 25872870]; P2RY8 (BioGRID) [PMID 33961781]; PEG10 (BioGRID) [PMID 15611116]; PGRMC1 (BioGRID) [PMID 36736316].
ACVR1B interacts with PIGH (BioGRID) [PMID 33961781]; PRKACB (IntAct/BioGRID) [PMID 21988832]; PROKR1 (BioGRID) [PMID 33961781]; RELL2 (BioGRID) [PMID 33961781]; RHOB (BioGRID) [PMID 31871319]; RHOC (BioGRID) [PMID 31871319]; RHOJ (BioGRID) [PMID 31871319]; RHOU (BioGRID) [PMID 31871319]; RNF123 (BioGRID) [PMID 29676528]; RNF149 (BioGRID) [PMID 33961781]; RXRA (BioGRID) [PMID 21988832]; SAR1A (BioGRID) [PMID 35844135]; SGCA (BioGRID) [PMID 33961781]; SLC1A1 (BioGRID) [PMID 33961781]; SMAD2 (BioGRID/HPRD) [PMID 9892009, 30891432]; SMAD3 (BioGRID) [PMID 9892009]; SMAD4 (HPRD) [PMID 9892009]; SMAD6 (BioGRID) [PMID 20663871]; SMAD7 (IntAct/BioGRID/HPRD) [PMID 12023024, 16720724, 20663871]; SMURF1 (BioGRID) [PMID 12857866, 16720724]; SNX1 (BioGRID/HPRD) [PMID 11279102]; SNX2 (BioGRID/HPRD) [PMID 11279102]; SPACA1 (BioGRID) [PMID 33961781]; SPINT2 (BioGRID) [PMID 26186194, 33961781]; STK36 (BioGRID) [PMID 33961781].
ACVR1B interacts with SYT11 (BioGRID) [PMID 33961781]; TGFBR1 (HPRD) [PMID 16845371]; TGFBR2 (BioGRID) [PMID 26186194, 33961781]; TGFBRAP1 (HPRD) [PMID 11278302]; TIGIT (BioGRID) [PMID 33961781]; TMEM171 (BioGRID) [PMID 33961781]; TMEM200A (BioGRID) [PMID 33961781]; TMEM30A (BioGRID) [PMID 26186194]; TMEM30B (IntAct/BioGRID) [PMID 28514442, 33961781]; TMEM9B (BioGRID) [PMID 33961781]; TSC22D1 (BioGRID) [PMID 21791611]; TSNAX (IntAct/BioGRID) [PMID 26496610]; TSPAN17 (BioGRID) [PMID 26186194]; TSPAN3 (BioGRID) [PMID 26186194]; VPS16 (IntAct/BioGRID) [PMID 26496610]; XIAP (BIND/IntAct/BioGRID) [PMID 11356828, 25241761]; ZDHHC12 (BioGRID) [PMID 33961781]; ZNF644 (IntAct/BioGRID) [PMID 26496610].